Organism: Danio rerio
Source: FishEnrichr library GO Biological Process 2018
Set type: genes annotated to a Gene Ontology biological process

Genes (43):
aktip, ankrd27, arl1, becn1, cltcl1, dop1a, dop1b, fhip1b, gosr2, heatr5a, heatr5b, hook1, klhl20, pheta2, plekhj1, rab14, rab14l, rab41, rab6ba, rab6bb, rab9a, rab9b, rgp1, rilp, si:ch211-193c2,
si:ch73-111k22, stx10, stx6, sys1, vps26a, vps26b, vps26bl, vps29, vps35, vps51, vps52, vps53, vps54, vti1a, vti1b, washc1, wdr81, wdr91

Set: cytosolic transport (GO:0016482)
